Organism: Mus musculus
Source: Mouse Genome Informatics, Mammalian Phenotype annotations of single-gene genotypes

Genes whose perturbation gives this phenotype (2):
- Ano1 (anoctamin 1, calcium activated chloride channel): Ano1<tm1Bdh>/Ano1<tm1Bdh> PMID:18585372
- Mgp (matrix Gla protein): Mgp<tm1Kry>/Mgp<tm1Kry> PMID:9052783

Phenotype: abnormal bronchial cartilage morphology
any structural anomaly of the hyaline cartilaginous structures that support the bronchi, present as irregular rings in the larger bronchi (and not as regular as in the trachea), and as small plates and islands in the smaller bronchi; as the branching continues through the bronchial tree, the amount of hyaline cartilage in the walls decreases until it is absent in the smallest bronchioles
Identifier: MP:0010988
Parent terms: is a abnormal bronchus morphology
